GO term: postsynaptic density
Species: Sus scrofa
Database: Gene Ontology annotations
Description: An electron dense network of proteins within and adjacent to the postsynaptic membrane of an asymmetric, neuron-neuron synapse. Its major components include neurotransmitter receptors and the proteins that spatially and functionally organize them such as anchoring and scaffolding molecules, signaling enzymes and cytoskeletal components.
Identifier: GO:0014069
Synonyms: neuronal postsynaptic density; post synaptic density; post-synaptic density
Parent terms: is a postsynaptic specialization; part of asymmetric synapse
Child terms with annotated genes: postsynaptic density membrane (82); postsynaptic density, intracellular component (6)
Aspect: cellular component
Evidence codes: IBA biological aspect of ancestor; IEA electronic annotation; ISS sequence or structural similarity

Genes annotated directly (5):
- HOMER2 (homer scaffold protein 2): is active in, IBA; IEA | located in, IEA
- BAALC (BAALC binder of MAP3K1 and KLF4): located in, ISS; IEA
- PRICKLE1 (prickle planar cell polarity protein 1): is active in, IBA; IEA
- DISC1 (DISC1 scaffold protein): is active in, IBA; IEA | located in, IEA
- ADGRA1 (adhesion G protein-coupled receptor A1): is active in, IBA; IEA

Genes annotated directly: located in, IEA (72):
- ABHD17B (abhydrolase domain containing 17B, depalmitoylase)
- ABLIM1 (actin binding LIM protein 1)
- ADAM10 (ADAM metallopeptidase domain 10)
- ADCY1 (adenylate cyclase 1)
- ADCY8 (adenylate cyclase 8)
- ARHGEF2 (Rho/Rac guanine nucleotide exchange factor 2)
- ARHGEF9 (Cdc42 guanine nucleotide exchange factor 9)
- ATP1A1 (ATPase Na+/K+ transporting subunit alpha 1)
- BNIP3 (BCL2 interacting protein 3)
- BSN (bassoon presynaptic cytomatrix protein)
- CACNA1C (calcium voltage-gated channel subunit alpha1 C)
- CAMK2A (calcium/calmodulin dependent protein kinase II alpha)
- CAMK2N1 (calcium/calmodulin dependent protein kinase II inhibitor 1)
- CAP2 (cyclase associated actin cytoskeleton regulatory protein 2)
- CLSTN2 (calsyntenin 2)
- CNKSR2 (connector enhancer of kinase suppressor of Ras 2)
- DBNL (drebrin like)
- DLG2 (discs large MAGUK scaffold protein 2)
- DLG5 (discs large MAGUK scaffold protein 5)
- DMTN (dematin actin binding protein)
- DNM2 (dynamin 2)
- DNM3 (dynamin 3)
- DROSHA (drosha ribonuclease III)
- DTNBP1 (dystrobrevin binding protein 1)
- EPS8 (EGFR pathway substrate 8, signaling adaptor)
- FAM81A (family with sequence similarity 81 member A)
- FBXO45 (F-box protein 45)
- FYN (FYN proto-oncogene, Src family tyrosine kinase)
- GOPC (golgi associated PDZ and coiled-coil motif containing)
- GPER1 (G protein-coupled estrogen receptor 1)
- GPHN (gephyrin)
- GRIK2 (glutamate ionotropic receptor kainate type subunit 2)
- GRIN2A (glutamate ionotropic receptor NMDA type subunit 2A)
- GRIN3A (glutamate ionotropic receptor NMDA type subunit 3A)
- GRM1 (glutamate metabotropic receptor 1)
- GRM3 (glutamate metabotropic receptor 3)
- HOMER1 (homer scaffold protein 1)
- IGSF9B (immunoglobulin superfamily member 9B)
- IQSEC3 (IQ motif and Sec7 domain ArfGEF 3)
- ITPR1 (inositol 1,4,5-trisphosphate receptor type 1)
- LRRC7 (leucine rich repeat containing 7)
- MAP1A (microtubule associated protein 1A)
- MAP1B (microtubule associated protein 1B)
- MAP2 (microtubule associated protein 2)
- MAPK8IP2 (mitogen-activated protein kinase 8 interacting protein 2)
- MPDZ (multiple PDZ domain crumbs cell polarity complex component)
- NCS1 (neuronal calcium sensor 1)
- NETO1 (neuropilin and tolloid like 1)
- NETO2 (neuropilin and tolloid like 2)
- NGFR (nerve growth factor receptor)
- NPTN (neuroplastin)
- PATJ (PATJ crumbs cell polarity complex component)
- PICK1 (protein interacting with PRKCA 1)
- PLEKHN1 (pleckstrin homology domain containing N1)
- PRKCG (protein kinase C gamma)
- PSD (pleckstrin and Sec7 domain containing)
- PTEN (phosphatase and tensin homolog)
- PTPRF (protein tyrosine phosphatase receptor type F)
- RGS14 (regulator of G protein signaling 14)
- RNF112 (ring finger protein 112)
- SEMA4C (semaphorin 4C)
- SHANK2 (SH3 and multiple ankyrin repeat domains 2)
- SLC8A3 (solute carrier family 8 member A3)
- SORCS2 (sortilin related VPS10 domain containing receptor 2)
- SORCS3 (sortilin related VPS10 domain containing receptor 3)
- SPTBN1 (spectrin beta, non-erythrocytic 1)
- SRGAP2 (SLIT-ROBO Rho GTPase activating protein 2)
- SYN2 (synapsin II)
- SYN3 (synapsin III)
- SYNGAP1 (synaptic Ras GTPase activating protein 1)
- TANC1 (tetratricopeptide repeat, ankyrin repeat and coiled-coil containing 1)
- UBE3B (ubiquitin protein ligase E3B)

Genes annotated directly: is active in, IEA (24):
- CAPZB (capping actin protein of muscle Z-line subunit beta)
- CASP3 (caspase 3)
- COMT (catechol-O-methyltransferase)
- CRTAC1 (cartilage acidic protein 1)
- DAPK1 (death associated protein kinase 1)
- DPYSL2 (dihydropyrimidinase like 2)
- DVL1 (dishevelled segment polarity protein 1)
- EGLN1 (egl-9 family hypoxia inducible factor 1)
- EIF3A (eukaryotic translation initiation factor 3 subunit A)
- IQSEC2 (IQ motif and Sec7 domain ArfGEF 2)
- MIB1 (MIB E3 ubiquitin protein ligase 1)
- MYO6 (myosin VI)
- PAK2 (p21 (RAC1) activated kinase 2)
- PAK6 (p21 (RAC1) activated kinase 6)
- PLEKHA5 (pleckstrin homology domain containing A5)
- RPL38 (ribosomal protein L38)
- RPL6 (ribosomal protein L6)
- RPL7 (ribosomal protein L7)
- RPLP0 (ribosomal protein lateral stalk subunit P0)
- RPS13 (ribosomal protein S13)
- RPS14 (ribosomal protein S14)
- RPS18 (ribosomal protein S18)
- TSC2 (TSC complex subunit 2)
- VHL (von Hippel-Lindau tumor suppressor)

Genes annotated directly: is active in, IBA (25):
ARHGAP32 NOS1 DNAJC6 SCRIB USP8 SAMD14 ERBIN CTNND2 SRCIN1 ADD2 OPCML CAMK2D USP50 ADD1 SHISA7 CAMK2B SHISA9 SHISA8 AKAP5 ARHGAP33 EEF2K PPP1R9B ARHGAP44 RTN2 NEGR1

Genes annotated directly: is active in, IBA | located in, IEA (13):
INPP4A, INSYN1, NTRK2, NEURL1, SHANK1, BCR, TMEM108, RTN4, SIGMAR1, ADGRB1, CAMK2G, SH2D5, HOMER3

Further genes annotated to more specific terms (69):
- ABHD17A (abhydrolase domain containing 17A, depalmitoylase)
- ABHD17C (abhydrolase domain containing 17C, depalmitoylase)
- ADAM22 (ADAM metallopeptidase domain 22)
- ADGRB3 (adhesion G protein-coupled receptor B3)
- ANP32E (acidic nuclear phosphoprotein 32 family member E)
- ATP2B2 (ATPase plasma membrane Ca2+ transporting 2)
- CACNG2 (calcium voltage-gated channel auxiliary subunit gamma 2)
- CACNG3 (calcium voltage-gated channel auxiliary subunit gamma 3)
- CACNG4 (calcium voltage-gated channel auxiliary subunit gamma 4)
- CACNG5 (calcium voltage-gated channel auxiliary subunit gamma 5)
- CACNG7 (calcium voltage-gated channel auxiliary subunit gamma 7)
- CACNG8 (calcium voltage-gated channel auxiliary subunit gamma 8)
- CLSTN3 (calsyntenin 3)
- CRHR1 (corticotropin releasing hormone receptor 1)
- CTNNB1 (catenin beta 1)
- DAGLA (diacylglycerol lipase alpha)
- DCC (DCC netrin 1 receptor)
- DLG1 (discs large MAGUK scaffold protein 1)
- ELFN1 (extracellular leucine rich repeat and fibronectin type III domain containing 1)
- ELFN2 (extracellular leucine rich repeat and fibronectin type III domain containing 2)
- ERBB4 (erb-b2 receptor tyrosine kinase 4)
- FGF22 (fibroblast growth factor 22)
- GPR158 (G protein-coupled receptor 158)
- GRIA1 (glutamate ionotropic receptor AMPA type subunit 1)
- GRIA3 (glutamate ionotropic receptor AMPA type subunit 3)
- GRIA4 (glutamate ionotropic receptor AMPA type subunit 4)
- GRID1 (glutamate ionotropic receptor delta type subunit 1)
- GRID2 (glutamate ionotropic receptor delta type subunit 2)
- GRID2IP (Grid2 interacting protein)
- GRIK3 (glutamate ionotropic receptor kainate type subunit 3)
- GRIK5 (glutamate ionotropic receptor kainate type subunit 5)
- GRIN1 (glutamate ionotropic receptor NMDA type subunit 1)
- GRIN2B (glutamate ionotropic receptor NMDA type subunit 2B)
- GRIN2C (glutamate ionotropic receptor NMDA type subunit 2C)
- GRIN2D (glutamate ionotropic receptor NMDA type subunit 2D)
- GRIN3B (glutamate ionotropic receptor NMDA type subunit 3B)
- GRM5 (glutamate metabotropic receptor 5)
- GSG1L (GSG1 like)
- IGSF21 (immunoglobin superfamily member 21)
- IQSEC1 (IQ motif and Sec7 domain ArfGEF 1)
- LIN7A (lin-7 homolog A, crumbs cell polarity complex component)
- LIN7B (lin-7 homolog B, crumbs cell polarity complex component)
- LIN7C (lin-7 homolog C, crumbs cell polarity complex component)
- LINGO2 (leucine rich repeat and Ig domain containing 2)
- LRFN1 (leucine rich repeat and fibronectin type III domain containing 1)
- LRFN2 (leucine rich repeat and fibronectin type III domain containing 2)
- LRFN5 (leucine rich repeat and fibronectin type III domain containing 5)
- LRRC4 (leucine rich repeat containing 4)
- LRRC4B (leucine rich repeat containing 4B)
- LRRC4C (leucine rich repeat containing 4C)
- LRRTM3 (leucine rich repeat transmembrane neuronal 3)
- MPP2 (MAGUK p55 scaffold protein 2)
- NOTCH1 (notch receptor 1)
- NTM (neurotrimin)
- PLPPR4 (phospholipid phosphatase related 4)
- PRR7 (proline rich 7, synaptic)
- PTK2B (protein tyrosine kinase 2 beta)
- PTPRO (protein tyrosine phosphatase receptor type O)
- RGS7BP (regulator of G protein signaling 7 binding protein)
- RGS9 (regulator of G protein signaling 9)
- ROBO2 (roundabout guidance receptor 2)
- SEMA4B (semaphorin 4B)
- SLITRK1 (SLIT and NTRK like family member 1)
- SLITRK3 (SLIT and NTRK like family member 3)
- SLITRK5 (SLIT and NTRK like family member 5)
- SYNDIG1 (synapse differentiation inducing 1)
- TMEM240 (transmembrane protein 240)
- TRAPPC4 (trafficking protein particle complex subunit 4)
- VANGL2 (VANGL planar cell polarity protein 2)
